# gga-miR-2131-5p

Organism: Gallus gallus
Source: miRDB v6.0
Method: targets predicted by MirTarget, scored from 50 to 100; a score above 80 is most likely real

Predicted targets, score 80 to 90 (138):
AADACL4B, ABHD13, ACTR3B, ACVR2A, ADH1C, ANKMY1, ANKRD1, AP3M1, ARHGAP21, ARID2, ARV1, BBX, BLOC1S6, C12orf75, CAPSL, CCDC89, CCR6, CD83, CDK6, CFAP97, CGAS, CHAF1B, CLMP, CMTR2, COG1,
CPEB1, CRB1, CSMD3, CTDSPL2, CYYR1, DAB1, DIAPH3, DPF3, EDIL3, EFR3A, EPS8, FAM149A, FAM49B, FBXO4, FCHSD2, FOLR1, FOXF1, GJA5, GNB1, GNB1L, GPR132, GTF2A1, GTF2F2, H2AZ1, HPCAL4,
IL18, IRAK4, IRS2, ISM2, KBP, KCNA6, KCNS2, KIAA1958, LACTB2, LGALSL, LRIG3, MAP1A, MFSD1, MFSD14A, MKRN2OS, MLLT3, MSANTD4, MSMO1, MTMR7, MUL1, NECAP1, NIFK, NIPSNAP3A, NOL8, NOVA1,
NR3C2, NSUN3, NXNL2, PAFAH1B1, PDCD5, PDP2, PDXK, PGRMC1, PHC3, PITPNM2, PLA2G4B, POSTN, PPIC, PPP1R2, PPP2R2B, PRKAA2, PURG, PUS7L, RAB10, RAB36, RAB3C, RAB43, RC3H1, RHOBTB3, RNF11,
RNF7, RRH, SDCBP, SERPIND1, SHC3, SLC13A4, SLC16A8, SLC38A2, SMAD5, SNRK, SPOCK1, STC1, STON2, STRN3, SYNE3, SYNGAP1, SYNJ1, TAGAP, TBX18, TENM1, TMEM175, TNFRSF1A, TRAF6, TRIO, UBE3D,
UBL3, UBN2, UBR1, UCK1, UPF2, VCPIP1, VMA21, WDR45B, WNT2B, XKR6, XPO4, ZBTB20, ZMAT3

Predicted targets, score 90 to 100 (63):
HPS3, KHDC4, KCNN2, ATP2A2, ASAH1, CBP1A4, PLA2G4A, ARMC1, C17orf75, BCAT1, ADNP2, PIM3, GRIA2, FAM155A, EAF2, ZMYND11, RNF146, ERLIN2, ATP1B1, NUDT6, LIN7C, CASC4, LAPTM4B, CHRNA5, EPHA2,
COL19A1, LIG4, ELF1, SMURF2, PIK3CD, ONECUT2, PLCE1, LRRN1, DST, SHANK2, DCPS, CHMP3, MCTP1, TSHZ2, FLRT2, ACSL1, MLLT10, ZNF185, CTNNA2, KIF20A, PPP3R1, NAF1, ING2, SSBP2, TMOD1,
GABRA4, CHN2, RBFOX1, FREM2, FIGN, SMC1B, GPR1, GUSB, POC1B, RIMS1, NR6A1, EPG5, PTCHD1

Transcript models since retired from RefSeq, score 80 or more (125):
- XM_003641670
- XM_004936418
- XM_004937551
- XM_004937554
- XM_004938836
- XM_004940439
- XM_004940442
- XM_004940450
- XM_004943633
- XM_004944816
- XM_004945336
- XM_004945338
- XM_004945340
- XM_004949389
- XM_004949394
- XM_015275518
- XM_015275602
- XM_015275880
- XM_015275924
- XM_015275925
- XM_015276560
- XM_015277514
- XM_015278293
- XM_015278667
- XM_015279206
- XM_015279651
- XM_015279670
- XM_015279759
- XM_015280389
- XM_015280698
- XM_015281080
- XM_015281232
- XM_015282021
- XM_015282427
- XM_015282485
- XM_015283879
- XM_015283940
- XM_015283943
- XM_015283944
- XM_015284444
- XM_015284550
- XM_015284551
- XM_015284765
- XM_015284766
- XM_015284767
- XM_015284768
- XM_015284769
- XM_015284770
- XM_015284771
- XM_015284773
- XM_015284774
- XM_015284776
- XM_015284777
- XM_015284779
- XM_015284780
- XM_015284781
- XM_015284782
- XM_015284784
- XM_015284787
- XM_015284806
- XM_015285434
- XM_015285569
- XM_015286169
- XM_015286882
- XM_015286883
- XM_015286885
- XM_015286886
- XM_015286887
- XM_015286888
- XM_015286890
- XM_015286922
- XM_015286924
- XM_015287355
- XM_015287524
- XM_015287964
- XM_015290532
- XM_015290534
- XM_015290535
- XM_015290536
- XM_015290537
- XM_015290538
- XM_015290539
- XM_015290540
- XM_015290541
- XM_015290563
- XM_015290564
- XM_015290565
- XM_015290566
- XM_015290567
- XM_015290568
- XM_015290569
- XM_015290570
- XM_015290919
- XM_015290922
- XM_015290924
- XM_015290931
- XM_015290932
- XM_015290933
- XM_015290934
- XM_015290935
- XM_015290936
- XM_015291390
- XM_015291515
- XM_015291708
- XM_015292116
- XM_015292497
- XM_015293968
- XM_015294558
- XM_015294589
- XM_015294593
- XM_015294594
- XM_015294595
- XM_015295493
- XM_015295496
- XM_015296536
- XM_015299193
- XM_015299198
- XM_015299200
- XM_015300078
- XM_015300095
- XM_015300147
- XM_414420
- XM_414763
- XM_422773
- XM_425086
